Relations of Homo sapiens RSPH10B in curated interaction databases, through Pathway Commons

RSPH10B interacts with MKLN1 (IntAct) [PMID 27173435].